Disease: keratitis
Species: Xenopus laevis
Database: Alliance of Genome Resources disease annotations
Description: A corneal disease that is characterized by inflammation of the cornea.
Identifier: DOID:4677
Synonyms: keratitides
Parent terms: is a corneal disease
Child terms with annotated genes: herpes simplex virus keratitis (2); autosomal dominant keratitis (4); corneal neovascularization (8); corneal ulcer (6); Keratitis-Ichthyosis-Deafness Syndrome (2); keratoconjunctivitis (10)
Evidence codes: IEA electronic annotation

Associated genes (4):
- il6.L (interleukin 6 L homeolog): implicated via orthology, IEA based on IL6 (Hsa)
- il6.S (interleukin 6 S homeolog): implicated via orthology, IEA based on IL6 (Hsa)
- tlr2.L (toll like receptor 2 L homeolog): marker via orthology, IEA based on TLR2 (Hsa)
- tlr2.S (toll like receptor 2 S homeolog): marker via orthology, IEA based on TLR2 (Hsa)

Further genes annotated to more specific terms (20):
- ddr2.L (discoidin domain receptor tyrosine kinase 2 L homeolog)
- apoe.S (apolipoprotein E S homeolog)
- serpinf1.L (serpin peptidase inhibitor, clade F (alpha-2 antiplasmin, pigment epithelium derived factor), member 1 L homeolog)
- maml1.S (mastermind like transcriptional coactivator 1 S homeolog)
- gjb2.L (gap junction protein beta 2 L homeolog)
- tnfaip6.L (TNF alpha induced protein 6 L homeolog)
- fgf2.S (fibroblast growth factor 2 S homeolog)
- pax6.S (paired box 6 S homeolog)
- pax6.L (paired box 6 L homeolog)
- gjb2.S (gap junction protein beta 2 S homeolog)
- maml1.L (mastermind like transcriptional coactivator 1 L homeolog)
- tnfaip6.S (TNF alpha induced protein 6 S homeolog)
- tnf.L (tumor necrosis factor L homeolog)
- ddr2.S (discoidin domain receptor tyrosine kinase 2 S homeolog)
- tnf.S (tumor necrosis factor S homeolog)
- ddr2l.S (discoidin domain receptor tyrosine kinase 2 like S homeolog)
- fgf2.L (fibroblast growth factor 2 L homeolog)
- muc5ac.S (mucin 5AC, oligomeric mucus/gel-forming S homeolog)
- apoe.L (apolipoprotein E L homeolog)
- muc5ac.L (mucin 5AC, oligomeric mucus/gel-forming L homeolog)
